Organism: Homo sapiens
Source: Harmonizome dataset DISEASES Text-mining Gene-Disease Association Evidence Scores
Set type: disease
Association: gene-disease associations from automated text-mining of biomedical literature
Measurement: association by text-mining

Genes (358):
RNASE3, HRH1, MS4A2, RENBP, PDC, PFN4, IL5, IL4, PFN1, PFN2, PTGDR2, PDCL, CD4, TSLP, TAC1, PTGDS, ICAM1, SLC5A8, FLG, EPX, NPS, GATA3, FOXP3, CCR3, CD79A,
CSF2, ALB, CCL17, RNASE2, CYSLTR2, HRH4, IL13, FCER2, SCGB1A1, MRPL4, IGHE, TBX21, FCER1A, LGR5, SLC25A46, VCAM1, KNG1, VIP, IL4R, CMA1, STAT6, YBX2, SYK, CCL24, LOXL1,
CYSLTR1, PCLAF, TGFB1, CCL22, TNF, PTGDR, TBXA2R, CCL11, SDAD1, MPO, CLC, ALOX5, MUC5B, IK, NGF, TLR9, IL33R, CCL26, HRH2, TAS2R4, NR3C1, TIMD4, LRRC32, ADAM33, CCL13,
SCP2, LYZ, CLCN3, KCNE4, BPIFA1, ACR, MED28, LTC4S, NAA50, IL1B, LTF, TPT1, PXYLP1, ITGAM, IL31, SELE, PTPRN2, TLR4, IL16, IL17A, ALK, CD86, CXCL8, CARD17P, TUBA3C,
EMSY, TACR1, IL10, F2RL1, CD68, TAS2R30, PHF11, FADS2, HNMT, TMEM232, MIR187, CTLA4, AQP5, TLR6, RORC, LEAP2, HLA-G, CD63, SOCS5, ACTB, HLA-DRB4, CD40, PSMB4, TIMP1, SNRPD1,
MMP9, NOD1, HLA-DRB5, NELFCD, TAS2R14, TNFSF4, CD80, INS, CLCA1, CCR8, ACTG1, TLR2, RAX2, POMC, CCR5, SELL, HDC, TRPV1, HLA-DQB1, MIPOL1, EBI3, IL17RB, IL18, TSPO, FADS1,
WASHC2C, PARM1, CXCL10, SCGB3A2, SCG2, S100A7, PPP1R12B, IL33, CSN1S1, OR10T2, LORICRIN, JUN, IL3, TLR7, CHIA, CD19, PTGS2, TPSAB1, IQGAP3, ZFPM1, IL2RA, IL32, IL6, HPGDS, GBP5,
CCL4, CALCA, IFNGR1, NARS1, CCL27, MIRLET7E, HRH3, CPLX4, FOXJ1, C5AR1, SART1, CD40LG, IL9, ORAI1, RIT2, CTH, SFTPA2, NOS3, CALML5, NOS2, PALD1, FGA, SOCS3, CXCR3, LILRA2,
SETDB2, CD300LF, CXCL11, LTB4R, TRPA1, IL2, CCL20, ADGRG6, WNT2B, CSF2RA, CD276, KIF5C, CHIT1, MUC19, TMEM45A, BDNF, DEXI, HLA-DRB1, ZBTB10, IL18R1, COL6A5, TLR8, ADAT3, RELA, HLA-DQB3,
HRK, ITSN2, CCL2, FLNC, CXCR1, PI15, AICDA, LARS1, CCL7, SEMA3A, CRP, ATAD3A, ELANE, PLA2G1B, TIMP2, PPBP, CDIP1, TNS3, PHIP, NPY, IFNG, FCGR2B, SFTPA1, SLPI, EHF,
IGHG2, CCL19, GLYATL1, TCHH, NPSR1, GSDMA, ELP2, SLC6A20, LEP, RIPK2, CCL14, GOLIM4, FCGR1BP, IRAK4, GCOM1, CLDN1, NDUFB9, IDO1, IL23R, SNRPD2, TNFRSF4, IL1RN, IVD, CD9, SIGLEC14,
SELENOM, RNASE7, NAGS, ADSL, CXCL9, CLDN7, ITGA4, C3AR1, IL7R, PDE4A, JCHAIN, MANEAL, IL13RA1, PHLDB1, HAND1, PPT1, ITK, CCL5, TNFSF8, CST1, CD22, MMP23B, RIN1, MUC2, GAPDH,
NAAA, DPT, CCL3, SLC22A7, LAG3, ICAM4, PRAMEF10, CCDC26, NOL9, IFNLR1, YJU2B, ARHGEF16, ATP12A, GSTP1, ATP4A, CHRM3, ASIC3, WDR11, CCR2, CD164, MID2, PANX2, GPS1, TAC4, CCL4L2,
RETREG1, CCL21, DACT3, CKLF, CCL4L1, CD69, CD84, HLA-A, MMP2, MINDY3, SPINK5, IL3RA, CD1C, OSBP, SIGLEC8, IL19, GUSB, MC5R, ITGAL, DEFB1, MST1R, HBA2, TRPM8, OR10R2, FLNA,
HES5, OCLN, C1orf174, CEACAM8, ICAM2, IL23A, TPM1, PRNT

Gene list: allergic rhinitis
A rhinitis that is an allergic inflammation and irritation of the nasal airways involving sneezing, runny nose, nasal congestion, itching and tearing of the eyes caused by exposure to an allergen such as pollen, dust, mold, animal dander and droppings of cockroaches or house dust mites. (Human Disease Ontology, DOID_4481)
